PRKG1
Homo sapiens, Harmonizome dataset Hub Proteins Protein-Protein Interactions

protein kinase, cGMP-dependent, type I. Mammals have three different isoforms of cyclic GMP-dependent protein kinase (Ialpha, Ibeta, and II). These PRKG isoforms act as key mediators of the nitric oxide/cGMP signaling pathway and are important components of many signal transduction processes in diverse cell types. This PRKG1 gene on human chromosome 10 encodes the soluble Ialpha and Ibeta isoforms of PRKG by alternative transcript splicing. A separate gene on human chromosome 4, PRKG2, encodes the membrane-bound PRKG isoform II. The PRKG1 proteins play a central role in regulating cardiovascular and neuronal functions in addition to relaxing smooth muscle tone, preventing platelet aggregation, and modulating cell growth. This gene is most strongly expressed in all types of smooth muscle, platelets, cerebellar Purkinje cells, hippocampal neurons, and the lateral amygdala. Isoforms Ialpha and Ibeta have identical cGMP-binding and catalytic domains but differ in their leucine/isoleucine zipper and autoinhibitory sequences and therefore differ in their dimerization substrates and kinase enzyme activity. [provided by RefSeq, Sep 2011] (NCBI Entrez Gene Database, 5592)

Link: http://www.ncbi.nlm.nih.gov/gene/5592
Set type: hub protein
Association: protein-hub protein associations from aggregated protein-protein interaction data
Measurement: association by data aggregation

Genes (117):
PPP1R12A CACNA1S PPP1R12B AFAP1 OSR1 KRT19 PPP1R14A GKAP1 GNA13 PRKG1 NFATC1 LATS1 ARFGEF3 NPR1 MAP3K7 PRKG2 ANXA1 AURKC PHKG1 PPP1R17 PLEC GFAP SYN2 FHOD1 BAD
SRRM2 CCNY PLCB3 SRSF7 CRYAA SPTBN1 DNM1 RYR1 IRF2BPL GJB1 SLC6A4 GAPDH SPP1 ARHGEF7 NCF1 RYR2 RAP1B TERT SEPTIN3 TTN EIF2AK2 HSPB6 KIT PAK2 ABCA1
RHOA TBXA2R C1QA NELFB PAK1 AURKB ITPR1 GABRB1 CRYAB PRKCA TNNT1 CAST MARK1 RAF1 PLK1 VIM VASP HRH1 APC SON PFKFB1 CD5 RIMS2 ADCY8 RAP1GAP2
GTF2I TRPC6 DLGAP2 SRF ZBTB7A MAP4K4 ATF2 HSPB1 IRAG1 PIK3CG TRPC3 ADRB2 BRAF CGB3 LASP1 CENPA UFL1 FGA CLMN CLN3 DCX MIP PDE5A SSB PDPK1
SRRM1 PTS RGS2 INCENP H2AX MAP1B CFTR LIPE SF1 CHRND SRSF5 CRIP2 CBL CREB1 GABRR1 RPS3P2 MAPT
